Organism: Homo sapiens
Source: Enrichr library Jensen TISSUES
Set type: genes or proteins expressed in a tissue or cell type
Resource: http://tissues.jensenlab.org/

Genes (14):
ASPN, ATF6B, CYP11A1, CYP11B1, CYP11B2, CYP19A1, CYP21A2, MC2R, MRPL48, NR0B1, NR5A1, POMC, STAR, TCF21

Set: Adrenocortical_carcinoma_cell
